Organism: Homo sapiens
Source: miEAA, GO Annotations indirect mature

microRNAs (209):
hsa-miR-2054 hsa-miR-4644 hsa-miR-6883-5p hsa-miR-4739 hsa-miR-196a-5p hsa-miR-93-5p hsa-miR-548x-5p hsa-miR-3185 hsa-miR-892b hsa-miR-6758-5p hsa-miR-6757-3p hsa-miR-200c-3p hsa-miR-564 hsa-miR-4520-3p hsa-miR-4434 hsa-miR-1249-5p hsa-miR-520e-3p hsa-miR-1468-3p hsa-miR-6512-3p hsa-miR-6731-5p hsa-miR-4520-2-3p hsa-miR-4638-5p hsa-miR-4529-3p hsa-miR-302a-3p hsa-miR-4800-3p
hsa-miR-4723-5p hsa-miR-548ao-5p hsa-miR-4323 hsa-miR-4531 hsa-miR-6764-5p hsa-miR-181c-5p hsa-miR-338-3p hsa-miR-6862-3p hsa-miR-519d-3p hsa-miR-891a-3p hsa-miR-375-3p hsa-miR-378a-5p hsa-miR-6856-5p hsa-miR-106a-5p hsa-miR-1200 hsa-miR-544b hsa-miR-6891-5p hsa-miR-548ax hsa-miR-6797-3p hsa-miR-1229-3p hsa-miR-7156-5p hsa-miR-4784 hsa-miR-4699-5p hsa-miR-140-5p hsa-miR-302c-3p
hsa-miR-943 hsa-miR-141-3p hsa-miR-106a-3p hsa-miR-34a-5p hsa-miR-6840-3p hsa-miR-1183 hsa-miR-6797-5p hsa-miR-6770-5p hsa-miR-3173-3p hsa-miR-6771-5p hsa-miR-6129 hsa-miR-1307-3p hsa-miR-92a-3p hsa-miR-5703 hsa-miR-199a-5p hsa-miR-520c-3p hsa-miR-526b-3p hsa-miR-526b-5p hsa-miR-24-3p hsa-miR-6511a-3p hsa-miR-4325 hsa-miR-6831-5p hsa-miR-4728-5p hsa-miR-6076 hsa-miR-765
hsa-miR-302b-3p hsa-miR-302e hsa-miR-568 hsa-miR-3927-3p hsa-miR-4284 hsa-miR-889-5p hsa-miR-135a-5p hsa-miR-92b-3p hsa-miR-520d-3p hsa-miR-25-3p hsa-miR-8485 hsa-miR-6127 hsa-miR-7977 hsa-miR-891b hsa-miR-1912-3p hsa-miR-185-5p hsa-miR-363-3p hsa-miR-548aw hsa-miR-6870-5p hsa-miR-6890-3p hsa-miR-3150b-3p hsa-miR-199b-5p hsa-miR-302d-3p hsa-miR-4794 hsa-miR-5589-3p
hsa-miR-6130 hsa-miR-6784-3p hsa-miR-520b-3p hsa-miR-4698 hsa-miR-1304-3p hsa-miR-8085 hsa-miR-3180-5p hsa-let-7b-5p hsa-miR-106b-5p hsa-miR-942-3p hsa-miR-4772-5p hsa-miR-4802-3p hsa-miR-6829-3p hsa-miR-6761-5p hsa-miR-6509-5p hsa-miR-7703 hsa-miR-548g-5p hsa-miR-302b-5p hsa-miR-5698 hsa-miR-548f-5p hsa-miR-6849-3p hsa-miR-4530 hsa-miR-6133 hsa-miR-3189-5p hsa-miR-4772-3p
hsa-miR-3074-5p hsa-miR-519b-3p hsa-miR-200a-3p hsa-miR-6739-3p hsa-miR-4510 hsa-miR-6865-3p hsa-miR-3175 hsa-miR-6778-3p hsa-miR-6791-3p hsa-miR-2115-3p hsa-miR-7111-5p hsa-miR-5693 hsa-miR-1-3p hsa-miR-744-3p hsa-miR-4273 hsa-miR-4716-3p hsa-miR-520a-3p hsa-miR-4684-3p hsa-miR-8063 hsa-miR-4516 hsa-miR-6720-5p hsa-miR-6794-5p hsa-miR-373-3p hsa-miR-181b-5p hsa-miR-5701
hsa-miR-944 hsa-miR-183-5p hsa-miR-7850-5p hsa-miR-6511b-3p hsa-miR-331-5p hsa-miR-4796-3p hsa-miR-5001-3p hsa-miR-128-3p hsa-miR-1321 hsa-miR-20b-5p hsa-miR-891a-5p hsa-miR-4756-5p hsa-miR-32-5p hsa-miR-200b-3p hsa-miR-6785-5p hsa-miR-383-3p hsa-miR-196b-5p hsa-miR-6873-5p hsa-miR-98-5p hsa-miR-1915-3p hsa-miR-6077 hsa-miR-519a-3p hsa-miR-4306 hsa-miR-149-3p hsa-miR-302d-5p
hsa-miR-7152-5p hsa-miR-6836-3p hsa-miR-4324 hsa-miR-664a-5p hsa-miR-7-5p hsa-miR-130b-3p hsa-miR-3620-3p hsa-miR-3609 hsa-miR-367-3p hsa-miR-1825 hsa-miR-6741-3p hsa-miR-124-3p hsa-miR-4726-3p hsa-miR-6746-5p hsa-miR-20a-5p hsa-miR-6760-5p hsa-miR-181a-5p hsa-miR-203a-3p hsa-miR-335-5p hsa-miR-425-3p hsa-miR-548ah-5p hsa-miR-4293 hsa-miR-429 hsa-miR-519c-3p hsa-miR-383-5p
hsa-miR-548aj-5p hsa-miR-1295b-5p hsa-miR-603 hsa-miR-135b-5p hsa-miR-17-5p hsa-miR-4720-3p hsa-miR-1253 hsa-miR-154-5p hsa-miR-372-3p

microRNA set: skin epidermis development (GO:0098773)
